muscular dystrophy-dystroglycanopathy
Mus musculus, Alliance of Genome Resources disease annotations

A congenital muscular dystrophy characterized by muscular dystrophy resulting from defective glycosylation of dystroglycan.

Identifier: DOID:0112374
Synonyms: CMD due to dystroglycanopathy; congenital muscular dystrophy due to dystroglycanopathy; MDDG
Parent terms: is a congenital muscular dystrophy
Child terms with annotated genes: autosomal recessive limb-girdle muscular dystrophy type 2P (1); congenital muscular dystrophy-dystroglycanopathy type A (14); muscular dystrophy-dystroglycanopathy type B (11); muscular dystrophy-dystroglycanopathy type C12 (1); muscular dystrophy-dystroglycanopathy type C8 (1)
Evidence codes: IEA electronic annotation

Associated genes (4):
- Dag1 (dystroglycan 1): implicated via orthology, IEA based on Dg (Dme)
- Gmppb (GDP-mannose pyrophosphorylase B): implicated via orthology, IEA based on GMPPB (Hsa)
- Pomt1 (protein-O-mannosyltransferase 1): implicated via orthology, IEA based on pomt1 (Dre), rt (Dme)
- Pomt2 (protein-O-mannosyltransferase 2): implicated via orthology, IEA based on tw (Dme)

Further genes annotated to more specific terms (12):
B3galnt2, B4gat1, Crppa, Dpm3, Fkrp, Fktn, Inpp5k, Large1, Pomgnt1, Pomgnt2, Pomk, Rxylt1
